MLXIP human tf ARCHS4 coexpression
Homo sapiens, Enrichr library ARCHS4 TFs Coexp

Set type: genes whose expression correlates most with the named gene across public RNA-seq samples
Resource: http://amp.pharm.mssm.edu/archs4

Genes (299):
AP000347.2, TNNC2, KDM2A, CACNG1, REPIN1, MAVS, PARVG, SLC9A1, ARHGEF1, NPIPA1, RPL3L, MTHFR, HJV, PLEKHM1P1, ATN1, TNNT3, SIPA1L3, ZBTB7B, AGPAT3, MAST2, ACADVL, HECTD4, TRAPPC9, PLPP7, PKN1,
ZDHHC8, NUMA1, FITM1, CSNK1D, CALCOCO1, DVL1, PLXNB2, SRRM2, PROB1, HMCN2, MED12, MYOZ1, EML3, TRPM4, NEURL1B, ZNF592, SMTNL2, EPN1, LRCH4, SPEG, TEP1, DOP1B, FBRSL1, OSBPL7, HDAC7,
DGKZ, ANXA11, EHBP1L1, PTPN23, NATD1, HCFC1, STIM1, TRIM54, FHOD1, STAT6, ZZEF1, SEMA6C, ZNF316, KLHL38, MROH1, ZMIZ2, UCP3, RASA4, CORO6, KMT2B, UBA7, FBP2, MB, DHRS7C, DTX2P1,
RASGRP2, PRR12, AC000078.5, PKD1P1, LDB3, NPLOC4, PTP4A3, FAM193B, LENG8, CKMT2, BAZ2A, PTPN18, ATP2A1, PHF12, SCN4A, ASB2, WDR90, CKM, CPSF7, MAML1, ANKRD23, CTDSP1, PRRC2A, MAN2C1, MKNK2,
DNM2, YBX3, CLIC5, CHD3, PPDPFL, MARK2, STK11, RERE, UBR4, RP11-958N24.1, SYMPK, RNF44, DNTT, SYPL2, REXO1, TCAP, TNRC18, SUN2, TYK2, MBD6, SUPT6H, ADSS1, ARRDC2, SCNN1A, MGAT4B,
LRRFIP1, DUSP13B, TNNT1, PGAM2, ACIN1, MYH14, TCEA3, ZSWIM8, SETD1B, RNPEPL1, TMOD4, MAPKAPK2, MYH2, CIC, C10orf71, FYCO1, PYGM, ANAPC2, CIZ1, MICAL1, USF2, POLE, TACC2, D2HGDH, CNNM3,
HSPB6, PADI2, CAPN3, PCNX3, FAM53B, OGDH, JPH2, COQ8A, LTBR, ACTN3, BAHCC1, ULK1, MEF2D, RAI1, MYADML2, SYVN1, CPT1A, SLN, COX6A2, CAPN15, AFF1, ESRRA, PNPLA7, CTDSP2, TMEM94,
TUBGCP6, PITPNM2, LTBP3, SH2B1, RP11-1212A22.1, GIGYF1, TRAPPC10, MED25, ACTA1, PEBP4, CACNA1S, LDB1, KDM4B, POM121, MYO15B, MINK1, PKD1P6, PRKAG3, SMTNL1, CTDNEP1, MYOT, TNNI2, LRRC14B, CREBBP, ATG2A,
ZNF865, AMPD1, KDM5C, MGRN1, TTLL3, ITPR3, RP11-451G4.2, TSC2, RCSD1, ART1, ZNF710, SYNPO, PERM1, PRRC2B, ACSS1, TPCN1, CUL9, FBRS, NFIC, TMEM63A, MYO18A, RREB1, NADSYN1, RABL6, MAP2K7,
ZNF276, INF2, H6PD, MAN2A2, EP300, VGLL2, GRK2, FAM78A, WNK2, NOP53, RYR1, SRCAP, INPPL1, KLF13, AKT2, USP20, INTS1, MYBPC2, FHIP2B, TNK2, PDPK1, SNRNP70, DNAH1, ECHDC2, CPSF1,
TMEM259, SVIL, SF1, CLASRP, PCSK7, TMEM52, NCOR2, CASQ1, SGCA, CICP14, SMCO1, FHL3, DUSP29, WASH5P, PPP1R12C, OBSCN, MED15, CCDC69, ATP2A3, GAK, PPP6R1, MICAL3, RAD23A, MAP3K11, SETD1A,
MXD4, ATXN2L, PCNT, WDTC1, MYLK2, CASZ1, PILRB, CCDC88C, NPIPB5, SEC16A, ANO9, PACS1, PRKACA, P2RX1, ENGASE, PIEZO1, STAC3, MLLT6, PER1, ASB10, TRIM56, STXBP2, DENND4B, IKZF1
